# ATF2

Organism: Homo sapiens
Source: Enrichr library Transcription Factor PPIs
Set type: proteins that physically interact with the named protein or belong to its complex

Genes (237):
AAT2, ACADVL, ACTN1, AHCY, AHNAK, AHSG, ALDOA, ANXA1, ANXA3, ANXA5, APMAP, APP, AR, ARF1, ARF4, ARV1, ATF1, ATF3, ATF7, ATM, ATP1A1, ATP2A2, ATP2A3, ATP5F1B, ATP5F1C,
ATP5PO, BARX2, BASP1, BCAP31, BSG, BTS1, CALM3, CALR, CALU, CANX, CAP1, CCDC6, CCND1, CCT2, CCT3, CCT4, CCT5, CD44, CDK2, CEBPA, CEBPB, CEBPG, CFL1, CITED1, CLIC1,
COQ4, CREB1, CREB5, CREBBP, CS, CSNK2A1, CSNK2A2, CTNNB1, CTNND1, CTTN, CUL3, CYC1, CYCS, DDOST, DDX39B, DES, DLD, EDF1, EED, EEF1D, EEF2, EIF5A, ENO1, EP300, ERO1A,
ERP29, ETS1, EZH2, FH, FOS, FSCN1, FUBP1, GANAB, GAPDH, GAS1, GLS, GLUD2, GNB2, GRPEL1, GSTP1, GTF2F2, H2AX, H2BC21, HADHA, HADHB, HBA2, HDAC4, HK1, HMGA1, HSP90AA1,
HSP90AB1, HSP90B1, HSPB1, HSPD1, HSPE1, HSPH1, IMMT, IRF2BP1, ITGA2, ITGB1, ITGB4, ITPRID2, JDP2, JUN, KAT5, KRT18, KRT7, KRT8, LDHA, LDHB, MACROH2A1, MAPK1, MAPK10, MAPK11, MAPK12,
MAPK13, MAPK14, MAPK3, MAPK8, MAPK9, MAPKAP1, MAPKAPK5, MARCKS, MDH2, MLH1, MRE11, MYL6, NACA, NBN, NCOA6, NFKB1, NFYA, NME2P1, NPPA, NPPB, NUS1, OAT, P4HB, PCBP1, PCNA,
PDA1, PDIA3, PDIA4, PFN1, PGAM1, PGK1, PHB1, PHB2, PKM, PLK3, PML, POU5F1, PPIA, PPIB, PPIF, PPT2, PRDX3, PRDX5, PRKCA, PRKCB, PRKCE, PRKG1, PSMD2, PTPN1, RAB11A,
RAB14, RAB2A, RAB2B, RAB7A, RB1, RELA, RFC1, RHOC, RPN1, RPS6KA5, RTN4, RUVBL2, S100A10, S100A11, S100A2, SERPINH1, SFN, SFXN1, SHMT2, SLC25A12, SLC25A13, SLC2A1, SLC3A2, SMAD3, SMAD4,
SQOR, SRA1, SS18, SSX2, STIP1, SUZ12, TACSTD2, TAGLN2, TCP1, TFRC, THRB, TIMM9, TLE1, TMED10, TMX1, TPI1, TPM1, TPM3, TPM4, TUBB, TXNDC5, UBC, UBE2I, UQCRC1, UQCRC2,
UTF1, VAPA, VDAC1, VDAC2, VDAC3, VIM, VRK1, XPO1, YWHAB, YWHAG, YWHAZ, YY1
